SKI (SKI proto-oncogene)
Homo sapiens, ChEA3 tissue library, liver

Content: genes co-expressed with the factor in samples of this tissue

Co-expressed genes (300):
TBX2, NFIX, MYO9B, SMAD3, ARHGEF17, CBARP, PCDHGC3, CLIP3, SMG6, TWIST2, PIP5K1C, SYDE1, VASN, ADAM19, TIMP2, CORO2B, CDC42BPB, GPSM1, EMILIN1, GNA12, SH3PXD2A, TSHZ3, SCARF2, PLEKHM2, PKD1,
FOXD1, PIANP, CAMK1G, LRP1, LPAR1, ZMIZ1, FOXF1, ABCC1, PRDM8, SSH1, ATP8B2, GNB1, BAHCC1, ZC3H7B, TAOK2, ABL1, CEND1, ANGPTL2, ARHGAP23, MICAL2, HIC1, RAI1, COL6A1, PHF2, RNF112,
CHN1, MAP4, NLGN2, KIRREL1, ADGRA2, SYT11, FOXL1, EPHB2, ANO4, TPM2, MEGF8, RP11-404P21.8, TRAM2, DCTN1, HDLBP, GLI2, PCDHGA12, KCNK2, PALLD, CACNG7, TRAF3, SH3GL1, PCDHGA11, TRIO, TRHDE,
CD44, CSDC2, DKK3, PXDN, FGF2, TRIM62, DIRAS1, FBRS, FN1, FBXO10, IFFO2, AP2A2, NES, NAV1, SFRP1, SSC5D, PPM1AP1, CERK, STK35, GLT8D2, LTBP2, TMEM35A, SH3RF3, APCDD1L, PEA15,
NTM, EFEMP2, RGMB, CTHRC1, ANKRD52, KANK2, PHLDB1, ITGA2, FAM168B, NALF1, SHC3, SAMD4B, MEF2D, LTBP1, CNIH2, EDIL3, TBC1D10B, KLC1, RAI14, CKAP4, RP13-122B23.9, ZBTB47, FMN2, SHANK1, WIZ,
TAGLN, FAP, GALNT5, TNPO2, CPT1C, FKRP, ANKRD11, TRRAP, ZNF697, LZTS2, FHOD1, CDH13, RIPOR1, NID2, MMP14, CARM1, FRMD6, DDR2, SEPTIN9, EHD2, EVI5L, TTYH3, ZNF469, TBX5, GREM1,
SCARA3, CHPF2, PARVA, DLG4, SEMA7A, MXRA7, DACT1, MAP1A, SYNGAP1, COL12A1, ITPRIP, SH2B3, FBXL19, MEIS3, RERE, WNT5B, CHRM2, ACTN1, JCAD, ECE1, DENND5A, GPR176, FAM20C, MBTPS1, LRRC17,
HOXB5, CIC, PCDHGB5, NACC2, LOXL1, SIX1, FKBP10, ZBTB4, KDM2A, PAMR1, GJA3, RBFOX2, SZRD1, WLS, COL6A3, MARCHF4, TMTC1, TMEM240, LAYN, SIN3B, PCDHGB7, CALU, NACAD, C14orf132, NACC1,
UCHL1, HNRNPUL2, DNAI3, ADGRB2, DZIP1, POFUT2, GPR107, EPB41L2, TNRC18, INA, PLPPR4, SOCS5, LZTS1, AK5, FRMD4A, NCS1, POPDC1, MDGA1, SUFU, LGALS1, SEPTIN11, LUZP1, SV2A, FAM131B, MTCL3,
P3H3, ITGB1, MEX3B, FAM171A2, KLHL40, VEGFC, DNAJB5, SGIP1, GNA11, TNC, ALDH1L2, DOT1L, COL16A1, FZD7, VIM, NISCH, CENPB, FAM168A, IL11, TAGLN3, CNTNAP1, SMIM43, BDKRB2, ZNF618, COL5A2,
ATXN7L3, PLEKHG2, NUAK1, PPP1R37, SCAF1, AGAP3, DNAAF9, USP22, AC008522.1, MYH9, COL1A1, ADAMTS14, ZNF865, SIX4, PIEZO1, UACA, PLXNA1, CLIP2, SNX30, GAS6, FMN1, BMPR2, MAPKAPK2, RAB11FIP3, PCDHGB3,
LLGL1, SVIL, RBM15B, TFE3, CRTC1, DNAJC5, CTF1, DLGAP4, LIMK1, GTF3C1, ZEB1, PALM2AKAP2, CAVIN1, AL034550.1, LSM14B, TMEM200A, SPTAN1, CAMSAP1, RAPGEF1, DOCK6, COL6A2, FGF5, U2AF2, RAB11FIP5, MARK4
